Organism: Mus musculus
Source: Gene Ontology annotations
Aspect: molecular function
Evidence codes: IEA electronic annotation

Genes annotated directly (1):
- Aadat (aminoadipate aminotransferase): enables, IEA

GO term: aromatic-amino-acid:glyoxylate transaminase activity
Catalysis of the reaction: an aromatic L-alpha-amino acid + glyoxylate = an aromatic oxo-acid + glycine.
Identifier: GO:0047313
Synonyms: aromatic-amino-acid-glyoxylate aminotransferase activity; aromatic-amino-acid-glyoxylate transaminase activity
Parent terms: is a amino acid transaminase activity
